Organism: Mus musculus
Source: miEAA, GO Annotations indirect mature

microRNAs (5):
- mmu-miR-15a-5p
- mmu-miR-188-5p
- mmu-miR-370-3p
- mmu-miR-666-3p
- mmu-miR-99b-5p

microRNA set: regulation of carbohydrate metabolic process (GO:0006109)
